Gene list: caudal group of intralaminar nuclei, left
Species: Homo sapiens
Database: Harmonizome dataset Allen Brain Atlas Adult Human Brain Tissue Gene Expression Profiles
Set type: tissue
Association: gene-tissue associations by differential expression of gene across tissues
Measurement: gene expression by microarray

High expression (607):
PDCD1, PRSS23, SEZ6L, ME3, NBPF8, NBPF10, DKK2, ZAP70, TMEM132C, FZD5, ZNF423, LMO1, STARD4, GADD45A, HMCN1, GAP43, NAP1L3, KIAA1217, SERPINI1, CBLN4, ATP2C1, INHBA, B4GALT5, AKIP1, CTXN3,
SOX13, RNF220, FZD4, SH3KBP1, ZNF710, PRKCQ, MTOR, MATN3, ANKS1A, MIR663AHG, TAF11, MACIR, GSTO1, NXPH1, PLEKHM3, ADAM19, NMU, DAP, LRRN1, DERA, SRM, TLL1, COL6A5, FUT8, SAR1A,
FIBCD1, SLC35D1, HAUS8, APBA1, ASCL2, OLFM2, BPNT2, FZD10-AS1, ITGA8, LYPD6, CYP24A1, RBBP9, NBPF3, KCNK2, LSM11, GUCY1A1, TDRD7, CSNK2A2, HMGXB3, JAG1, GRIK1, CTIF, FOXP2, SVIL, SAMD5,
ARHGAP18, CBLN2, CALML3, CACNA2D3, FUT8-AS1, ADM, SORCS3, SULF1, AR, SYT11, CADM2, KIF26B, NOTUM, TNFRSF19, MEGF9, AQP6, HSPH1, LRIG1, CEP70, ADAMTSL1, RSPO3, RHBDL3, TADA3, TMEM108, SEMA3E,
GNG12, SLC24A3, GNPTG, GOLIM4, CFAP58, CYP27C1, GPR83, EGFLAM, ZSCAN20, PDE5A, UXS1, TPBG, TMOD3, TNFRSF11B, FAM114A1, PROM2, LOC440434, OCRL, ARMC9, ADGRG1, RIMS3, EMB, CYTOR, DSEL, PARP8,
PCED1B, ERO1B, ALDH4A1, SORCS2, PATE2, DENND2B, DGLUCY, TLE1, CDYL, SPON1, SAMD11, SLC7A7, ATAD2, TCIM, HHIP-AS1, TBC1D10A, BCL3, CDADC1, CYSRT1, ANKRD27, CASTOR1, BACH1, EPHA8, DMRTA1, CST5,
GSG1L, RGMA, MAT2A, MIR4435-2HG, RGS8, SLC35B1, ITGA6, NBPF11, SDS, DERL1, ABTB3, NEO1, TUBA1B, NFASC, NAP1L4, GRAP, TMEM215, SEC22B, RAB3B, ASH2L, TMEM50B, HHIP, RPE65, TMTC1, TMEM100,
CXCL5, B3GNT7, NEXN, HMGB4, GPHRB, TBK1, SENP2, ATOH8, FZD10, LYPD6B, CSRNP1, OXGR1, DPYS, RGS16, CDH13, TBC1D22A-AS1, ASIC1, AGPAT3, SLC61A1, ASIC2, PRINS, KCNA5, TMEM131, CCNB3, AMOTL1,
CD82, MTTP, TP53I3, CTSL, NKD1, PTGFRN, CASK, ISOC2, CPNE7, SESTD1, WNT3, TMEM43, CHST2, PALM2AKAP2, TMEM86A, TIMM13, ENTREP1, RFPL1, ADA, EIF4G1, FAR2, SUSD4, PXDC1, TCF7L2, NTNG1,
MC3R, FCHSD2, BORCS8, CHRNA6, LOC100129781, SLC40A1, ROBO2, SHOX2, PTAR1, FZR1, ZNF608, LRP4, FBXO2, METRNL, MAP4K2, CNTNAP3, DIRAS3, FGD5, STPG1, MECOM, STXBP6, FST, TMEM158, SUSD2, DPP6,
MMAB, ITSN2, FUCA2, LHFPL3, QRFPR, RALBP1, OR9Q1, SUOX, RCBTB1, CARD11, GREB1L, TMEM45A, WLS, RANBP3, STMN4, RMDN2, WNT5A, INPPL1, CD8B, SOCS3, MTMR9, NFKBIA, TNFAIP6, ADGRL3, ZBTB40,
INPP5K, GABBR1, GAL, SERGEF, STK24, CTSL3P, GPC6, LOC642441, OC90, C3orf52, ELAPOR2, SAMD4B, CELF2, POLR3D, PDXK, CDC42SE1, ODAPH, RASL12, NEU4, OXR1, LEF1, APH1A, ALAD, SNX4, ATP11C,
VPS4A, ATIC, PAM, TNPO1, ANPEP, TCN2, C1orf53, ABCD3, CCL19, LAMTOR3, CNKSR3, CCDC88C, PIK3R4, SREBF1, RDH12, SPAG5, MYLK2, NUDT22, RSU1, PFKFB2, B3GLCT, CHRM5, FZD9, ANGPTL4, SYNGR3,
SIPA1, VPS11, GATD3, SLC25A48, LHX9, SLC23A2, MID1IP1, PLAT, PARP1, COL25A1, SRC, OR7G1, PIGT, SOX14, ST8SIA6, HS3ST5, RNFT2, ZHX2, PPIF, WDR91, QPCT, ZFHX3, LINGO2, ARHGEF11, BMPR2,
PBXIP1, BST2, TMPRSS15, SASH1, PYCR3, ZNF467, PTPRU, DCHS2, SLC25A40, ARL8A, CRTAC1, ANXA3, HIF3A, TSBP1, C1S, LUZP2, NLRC4, SLC30A7, EXTL2, NR2F1, PPFIBP1, COL3A1, IL21R, SORL1, ZFP64,
FADS2, DAPL1, GRAMD2A, PAPPA, FHOD1, LHFPL2, KIRREL1, ATP6V0B, PEBP4, TRIB1, PGGHG, MFSD12, WNT2, MAP7D1, NEMP2, DRD2, INPP4B, RAB6D, ITIH5, ADAMTSL2, GIMAP5, OTUB2, KEAP1, BATF2, CA12,
HARBI1, CD81, MMP15, HYAL2, GPR26, GADD45G, CD226, MAP4, RASGRP1, FAM20A, UBE2A, GRIP1, BLTP2, LOC100132831, ENDOU, UQCC1, BIRC2, MEGF10, LRRTM2, C2orf72, IL23A, HUWE1, ERG28, NUDT16, OR1D5,
LOC100270746, SYNJ2BP, KCNK3, TXNDC17, GHDC, TRAF4, PRELID3B, CRADD, C1QTNF1, KCNB2, SLC8A1, LOC653602, LRRC55, S100A13, FBXW8, CLPTM1L, MARVELD3, HEPH, CPQ, AKAP13, SELENOF, CPT2, OPALIN, ZBTB3, TSC22D4,
PPFIBP2, SPHAR, ASMTL, PCTP, OGFRL1, NALCN, ELAVL2, TAFA4, CLMN, LCP2, IGFBP3, SDC4, TNC, LILRB3, CRIPTO, B4GALT6, GHR, ORAI1, GRM3, SYNDIG1L, APIP, PCK1, EEPD1, LOC100288560, ELOVL6,
ALDH7A1, CTTNBP2, TINCR, AP1B1, COPG1, FGF13, GTF2H3, AKAP7, CALCRL, QPRT, KCNQ3, TMEM229A, CILK1, HRCT1, PMVK, NUDT18, MARCHF3, PLS3, ZEB1, ASIC4, ABCC11, WASHC2A, CNTN2, TXNIP, UBE3D,
NDRG4, TPST1, SEMA6A, PCDH17, PSD2, ZNF705A, CLCN4, HEYL, GRB14, NMT2, LGI1, DEFA5, SH3BP4, HPR, CDH11, P2RY2, DHRS4L1, ZNF705D, NAALAD2, FAM95C, EPHX1, RNASEK, SIX1, MYOT, ANKRD7,
LOC100289058, APH1B, SLC7A8, KTN1-AS1, TTF2, TOMM40, THSD4, AHCY, BATF, ACO2, TRPS1, NTAQ1, RBPMS2, ADORA1, EXOC2, FADS1, GLG1, DNAJB5, TET2, PIK3CD, RGCC, RHOB, MOCS1, RTL9, CHRNA4,
HDLBP, GADD45B, OR8H3, SLC9A7, SNX9, SERPINI2, PIM3, MGC12916, HHATL, FBLN5, MINAR1, HSPA9, VEGFC, POMT2, RECQL5, ACSS1, REEP5, RSPO1, FAM43B, TNKS, RAB5B, PHF1, DOHH, CTPS1, SCAMP1,
KCNJ14, NOTCH3, NBPF1, KCNH8, SMPD3, AMER2, DMBX1, DNAJC21, AIRIM, FAM135B, CREB5, ARRDC2, LAYN, GALNT14, ARHGAP6, CST3, SYVN1, MED12L, GPR68, ACER3, PFDN2, SIL1, LSM4, TTPAL, ZWINT,
SHC1, TMX2, RAP1GDS1, GALNTL6, ASCL1, RNF167, DNAJB2

Low expression (510):
CLSTN2, GCHFR, PPP1CB, CCNO, PRRT4, EIF4E3, GPR176, H2BC10, MAP2K6, CNR1, DPY19L2P3, SPATA6L, CNOT9, LINC03124, AUNIP, H2BC8, PEG10, ESD, MYRIP, POU2F2, ZNF876P, RFC3, WFDC1, NPR3, STRADA,
B3GALT1, FER, PRP4K, H4C14, RSPH10B, CRIP3, NDUFAF6, ADRA1A, ZNF552, MRPL33, LOC643201, LOX, PKP2, EIF3E, RFC5, PTGR1, H4C8, LOC401777, MCF2L2, NPAS1, ZMYND10, ZNG1E, CYB5D1, ZNF789, RPUSD1,
CLEC4G, H2BC5, ABCA11P, OR5T2, MTCL1, UBE2D1, COL19A1, EAF2, TMEM61, STAC2, ZNF318, SSBP2, ZC3H14, LOC100129321, IRS1, LINC01341, C17orf107, SESN1, SYN3, MARCHF9, DYRK2, ZNF578, HMCES, ZNF267, STPG4,
MRPS30, UNC5CL, KDM8, KRABD5, DAB2IP, KIF18B, RSPH9, TMEM74, RSL24D1, RASSF7, VLDLR-AS1, RSL24D1P11, TEX46, ZNF733P, BOD1, KRTAP4-3, PIP5K1B, EIF5, HAPLN1, LOC729141, SUFU, CHCHD7, ZNF530, MAD2L1, LOC730101,
MCF2L-AS1, AGBL3, TMED6, WSCD2, DSTN, PDS5A, FXYD2, PHACTR1, STAMBPL1, SLC27A2, DGKA, CDKN3, H2BC26, ADCK5, SYTL1, RAD51C, ZSCAN23, ZNF420, PPM1M, NHLRC4, CBFA2T3, H2BC14, SCGB3A1, TRAF3, TMEM243,
DLK2, H2BC9, CEP112, SCX, CYP4Z2P, TBX1, GREB1, RIT2, MYEF2, MPPED2, SNTG2, MFAP3, KAZN, NBN, DGKK, HNRNPLL, H4C4, CRLF1, FOXP4, NBEA, FBXO48, NR6A1, CDCA7, CHST5, ZNF595,
SSBP3, OR6V1, SMN2, ZNF273, UBTD2, NEURL3, RAE1, ZNF554, CTHRC1, RHOV, PNRC2, NCAPG2, CCSER1, SIAH3, TIGD3, ZNF37A, TLE2, CREB1, TMEM178A, RECQL4, GIT2, ZNF732, LAMP5, MED6, PDXDC2P,
SCRN1, CASP6, CACNA1A, EIF1B, ARHGAP11A, FAM228A, TPM3P9, CCDC47, SPMIP9, CEACAM19, PDE4C, CRABP2, KCND3, NDUFA5, ZNF550, ARMH3, TDRP, EOLA2-DT, C8orf34, GINS1, PGM2, RIPOR2, CTAGE6, GTF2E2, LOC100128416,
ROR2, LOC646517, MAP4K1, TRAPPC6B, DNAH2, AARD, LPAR2, YPEL5, RPS6KA6, FSD1L, YAE1, CA8, DMD, SSTR5, SLC6A4, FBXO22, PRDM10, CEACAM7, LOC100131510, DBIL5P, VAPA, ZNF137P, NAA35, WDR5, UBA5,
CHST8, PMS2P4, B3GNT4, HERC4, TM6SF1, OBSCN-AS1, CADPS2, EPHB1, DSN1, ALG10, SNCA, PLCXD3, MYO5C, MPP7, MAP2K5, DHDH, CLMP, TMEM86B, TMT1B, KIFBP, C2orf15, WDR97, GUCY1A2, ZCCHC9, CHCHD3,
PRR19, EXOSC4, LSM3, POLB, PHOSPHO2, C1orf220, WNT16, EMILIN3, ZXDB, ADAM20, RMND1, DUSP4, LOC100133131, EMC3-AS1, NRXN3, PDIA5, ZNF726, PIAS2, SGCZ, PABPC3, NEUROD2, LOC643387, NUPR2, THSD7B, ATF1,
ZNF132, NAF1, PGC, MTX3, ORC5, SNRPEP4, TSC1, TNFRSF25, CERKL, PANX2, SUPT16H, CEP19, RYR2, RAB23, KCNK12, PLA2G12A, LRRC56, AFAP1, AMZ2P1, INHA, WDPCP, DPY19L2P2, SLC25A51P1, HNRNPCL1, NLRX1,
ARL9, ZNG1A, UNC13C, ZNF709, PTTG1, FDXACB1, CYB5R5, LNPEP, ZNF626, MADCAM1, KRABD4, ATP6V1B1, IL27RA, ZNF341, CCDC171, RPF1, MOB4, AKAP14, SKP2, CPN2, CITED4, NUP35, ABCA10, PRR16, VCAN,
NUMB, GMDS, SNRNP70, NCOR1P1, SULF2, GJD3, ZNF827, DTX4, PCDHB17P, OSGIN2, LYST, LOC729973, ULK4, SEPHS1P4, RNF148, GTF2H1, EXT1, H2AC8, NACA4P, WIPF3, CENPH, ERBB4, RUBCNL, KCNH1, BFSP1,
DPY19L2P4, MTR, GRPR, PEX3, CALHM6, TRERF1, OTOP3, TSPYL3, MMP16, BMS1P12, IER5, PAFAH1B3, SLC35F3, CSNK1G1, TRIM46, ZNF680, USF3, ODF2L, CRYGS, GMCL2, LOC646903, TRNT1, ZNF780A, SMYD3, HELLS,
CEP57, ZNF85, HAPSTR1, IFT25, DMAC1, PRKG1, FAM220A, CYP3A7, SNORD81, SRSF4, TWF2, NOS1, RPP30, EXOG, RBBP7, KRTAP5-9, MAP10, DBH, ARMCX4, ITGA2B, PHLDA1, PNOC, LINC00239, SETD5, AS3MT,
NOVA1, ZNF840P, MORN3, SPTB, IFT172, EXO5, HGF, FBXL18, OGA, PTGIR, ANAPC7, YY1AP1, IQUB, DCAF13, HAPLN3, TTC39C, PHTF2, NSL1, RPUSD4, NIPAL1, ZNF804A, HCRTR1, LINC01551, VSIG8, AOC2,
FHAD1, LRRC37A3, MICU2, GTPBP8, SEC61G, KIF16B, BEND6, FAM78B, EHBP1L1, SCGN, KBTBD11, ANKRD62, DRAP1, DCPH1, NPIPA3, PGA3, CWF19L1, PHC1, JAK2, VAX2, ZNF283, SCAND2P, WDSUB1, ENO3, COG3,
ZNF575, NAB1, POLD3, COL23A1, MTUS2, CD24, IQCC, REXO4, POLR3C, NACA2, H2AC16, IMPG1, PRAP1, SLIT1, DTNB, SNED1, ZNF354B, TCP10L3, PDE3B, DUSP23, LOC100049716, OLFM3, SUGT1P1, ZMAT2, OR52K2,
RPL23AP7, PPCS, LRCH4, CDK1, ZFYVE27, DGKB, UCHL5, TMX3, IPMK, CIBAR1P2, NFU1, CRLF3, PGLYRP2, MRPL17, HYKK, VPS8, RPS24, LCE2C, LARP1BP1, HSPBAP1, AASDH, LINC01140, LOXL3, DIAPH1, ATP4A,
FGF14, HAUS2, DUSP14, ISL1, FGF20, DUSP5P1, MNMIP1, C1orf74, NNAT, LOC389332
